positive regulation of neuronal action potential
Homo sapiens, Gene Ontology annotations

Any process that activates or increases the frequency, rate or extent of neuronal action potential.

Identifier: GO:1904457
Synonyms: up regulation of neuronal action potential; up-regulation of neuronal action potential; upregulation of neuronal action potential
Parent terms: is a positive regulation of action potential; is a positive regulation of transmission of nerve impulse; is a regulation of neuronal action potential
Regulates: positively regulates neuronal action potential
Aspect: biological process
Evidence codes: IMP mutant phenotype

Genes annotated directly (1):
- GBA1 (glucosylceramidase beta 1): involved in, IMP (occurs in midbrain dopaminergic neuron) PMID:25456120
